# mucosal immune response

Organism: Rattus norvegicus
Source: Gene Ontology annotations
Aspect: biological process
Evidence codes: IEA electronic annotation; ISO sequence orthology; ISS sequence or structural similarity

An immune response taking place in mucosal tissues, including those of the intestinal tract, nasal and upper respiratory tract, and genital tract.

Genes annotated directly (6):
- Ffar2 (free fatty acid receptor 2): involved in, ISS; IEA; ISO
- Epg5 (ectopic P-granules 5 autophagy tethering factor): acts upstream of or within, ISO
- Otud7b (OTU deubiquitinase 7B): involved in, ISO
- Ifnlr1 (interferon, lambda receptor 1): involved in, IEA; ISO
- Cd160 (CD160 molecule): involved in, IEA; ISO
- Ffar3 (free fatty acid receptor 3): involved in, ISS; ISO

Further genes annotated to more specific terms (50):
- Hist3h2ba (histone cluster 3, H2ba)
- Camp (cathelicidin antimicrobial peptide)
- Defb37 (defensin beta 37)
- Defb10 (defensin beta 10)
- Nod2 (nucleotide-binding oligomerization domain containing 2)
- Hist1h2bq (histone cluster 1 H2B family member Q)
- Ltf (lactotransferrin)
- H2bcl1 (H2B clustered histone like 1)
- H3c15 (H3 clustered histone 15)
- Defb11 (defensin beta 11)
- H2bc12l1 (H2B clustered histone 12 like 1)
- Defb39 (defensin beta 39)
- Ear1 (eosinophil-associated, ribonuclease A family, member 1)
- Defb1 (defensin beta 1)
- Hist1h2bo (histone cluster 1 H2B family member O)
- LOC120097727 (uncharacterized LOC120097727)
- Defa3 (defensin alpha 3)
- H2bc14 (H2B clustered histone 14)
- Pigr (polymeric immunoglobulin receptor)
- H3c13 (H3 clustered histone 13)
- Defb9 (defensin beta 9)
- Bpifb1 (BPI fold containing family B, member 1)
- H2bc18 (H2B clustered histone 18)
- H2bcl2 (H2B clustered histone like 2)
- Defb38 (defensin beta 38)
- Rab17 (RAB17, member RAS oncogene family)
- Hist1h2bg (histone cluster 1, H2bg)
- Ear1l1 (eosinophil-associated, ribonuclease A family, member 1 like 1)
- H2bc4 (H2B clustered histone 4)
- H2bc27 (H2B clustered histone 27)
- H2bc3 (H2B clustered histone 3)
- Rorc (RAR-related orphan receptor C)
- H2bc12 (H2B clustered histone 12)
- H2bc8 (H2B clustered histone 8)
- Il4 (interleukin 4)
- Sftpd (surfactant protein D)
- LOC100361866 (eosinophil cationic protein-like)
- Gp2 (glycoprotein 2)
- Prdm16 (PR/SET domain 16)
- H2bc21 (H2B clustered histone 21)
- H2bc9 (H2B clustered histone 9)
- Rnase17 (ribonuclease 17)
- Cldn2 (claudin 2)
- Apoa4 (apolipoprotein A4)
- Rnase3 (ribonuclease A family member 3)
- Fau (FAU ubiquitin like and ribosomal protein S30 fusion)
- H2bc6 (H2B clustered histone 6)
- Pla2g1b (phospholipase A2 group IB)
- Rpl39 (ribosomal protein L39)
- Zbtb46 (zinc finger and BTB domain containing 46)

Identifier: GO:0002385
Parent terms: is a organ or tissue specific immune response
Child terms with annotated genes: innate immune response in mucosa (44); antigen sampling in mucosal-associated lymphoid tissue (1); immunoglobulin transcytosis in epithelial cells mediated by polymeric immunoglobulin receptor (2); mucosal tolerance induction (3)
